Disease: cystathioninuria
Species: Caenorhabditis elegans
Database: Alliance of Genome Resources disease annotations
Description: An amino acid metabolic disorder that is characterized by elevated plasma and urinary cystathionine levels that has material basis in autosomal recessive inheritance of homozygous or compound heterozygous mutation in the gene encoding cystathionine gamma-lyase (CTH) on chromosome 1p31.
Identifier: DOID:0090142
Synonyms: cystathionase deficiency; cystathione gamma-lyase deficiency syndrome; gamma-cystathionase deficiency
Parent terms: is a autosomal recessive disease; is a amino acid metabolic disorder; is a hyperhomocysteinemia
Evidence codes: IEA electronic annotation

Associated genes (2):
- cth-1 (cystathionine gamma-lyase): implicated via orthology, IEA based on CTH (Hsa), Cth (Mmu), cthl (Dre)
- cth-2 (Putative cystathionine gamma-lyase 2): implicated via orthology, IEA based on CTH (Hsa), Cth (Mmu), cthl (Dre)
